microRNA set: response to calcium ion (GO:0051592)
Species: Rattus norvegicus
Database: miEAA, GO Annotations indirect mature

microRNAs (15):
- rno-miR-322-5p
- rno-miR-139-5p
- rno-miR-1-3p
- rno-miR-30a-5p
- rno-miR-499-5p
- rno-miR-135a-5p
- rno-let-7a-5p
- rno-miR-20a-5p
- rno-miR-34a-5p
- rno-miR-26b-5p
- rno-miR-17-5p
- rno-miR-132-3p
- rno-miR-181d-3p
- rno-miR-290
- rno-miR-16-5p
